GO term: activin A complex
Species: Sus scrofa
Database: Gene Ontology annotations
Description: A nonsteroidal regulator, composed of two covalently linked inhibin beta-A subunits (sometimes known as activin beta-A or activin/inhibin beta-A).
Identifier: GO:0043509
Parent terms: is a activin complex
Aspect: cellular component
Evidence codes: IEA electronic annotation; ISS sequence or structural similarity

Genes annotated directly (1):
- INHBA (inhibin subunit beta A): part of, ISS; IEA
